male genitalia development
Homo sapiens, Gene Ontology annotations

The process whose specific outcome is the progression of the male genitalia over time, from its formation to the mature structure.

Identifier: GO:0030539
Synonyms: male genital development
Parent terms: is a genitalia development; is a reproductive system development; part of male sex differentiation
Aspect: biological process
Evidence codes: IEA electronic annotation; IMP mutant phenotype; ISS sequence or structural similarity; TAS traceable author statement

Genes annotated directly (7):
- SHH (sonic hedgehog signaling molecule): involved in, ISS
- HSD17B3 (hydroxysteroid 17-beta dehydrogenase 3): involved in, TAS PMID:8075637
- TBX3 (T-box transcription factor 3): involved in, IMP PMID:12116211
- SRD5A1 (steroid 5 alpha-reductase 1): involved in, IEA
- LHCGR (luteinizing hormone/choriogonadotropin receptor): involved in, TAS PMID:9626653
- SRD5A2 (steroid 5 alpha-reductase 2): involved in, IEA
- WT1 (WT1 transcription factor): involved in, ISS
